Organism: Mus musculus
Source: Alliance of Genome Resources curated wild-type expression
Aspect: anatomical structure

Genes expressed here (1):
- Serpinh1 (serine (or cysteine) peptidase inhibitor, clade H, member 1): (TS25, immunohistochemistry) PMID:9880238

Structure: stomach glandular region submucosa
Identifier: EMAPA:27169
Parent terms: part of stomach glandular region
